Organism: Bos taurus
Source: Gene Ontology annotations
Aspect: molecular function
Evidence codes: IEA electronic annotation

Genes annotated directly (1):
- MFSD2A (MFSD2 lysolipid transporter A, lysophospholipid): enables, IEA

GO term: oleate transmembrane transporter activity
Enables the transfer of oleate from one side of a membrane to the other.
Identifier: GO:1901480
Parent terms: is a long-chain fatty acid transmembrane transporter activity
